# MECP2 (methyl-CpG binding protein 2)

Organism: Homo sapiens
Source: RegNetwork

Targets (18):
- ESR1 (estrogen receptor 1)
- MGMT (O-6-methylguanine-DNA methyltransferase)
- PRPF40A (pre-mRNA processing factor 40A)
- HMGB1 (high mobility group box 1)
- TFF1 (trefoil factor 1)
- SIN3A (SIN3 transcription regulator family member A)
- SMARCA2 (SWI/SNF related BAF chromatin remodeling complex subunit ATPase 2)
- GAD1 (glutamate decarboxylase 1)
- SMARCB1 (SWI/SNF related BAF chromatin remodeling complex subunit B1)
- NCOR1 (nuclear receptor corepressor 1)
- ABCB1 (ATP binding cassette subfamily B member 1)
- ALOX5 (arachidonate 5-lipoxygenase)
- RELN (reelin)
- CDKL5 (cyclin dependent kinase like 5)
- IGFBP3 (insulin like growth factor binding protein 3)
- DLX5 (distal-less homeobox 5)
- CCND1 (cyclin D1)
- SKI (SKI proto-oncogene)
